Compound: SOYBEAN SEED OIL
Species: Homo sapiens
Database: DGIdb

Targets (5):
- LEP (leptin): NCI
- SLC2A4 (solute carrier family 2 member 4): NCI
- UCP2 (uncoupling protein 2): NCI
- APOE (apolipoprotein E): NCI
- GHRH (growth hormone releasing hormone): NCI
